DnaJ-1 (DnaJ-like-1) (part 2 of 2)
Drosophila melanogaster, GTRD 18.06

Method: at least one ChIP-seq meta-cluster of the factor in the promoter, -1000 to +100 bp from the transcription start site

Bound genes, continued:
FucTB, Fur1, Fur2, fusl, fwd, fwe, fws, fy, fz, fz2, fz3, fz4, fzr, fzy, G9a, GAA1, Gabat, Gadd45, galectin, Galk, galla-1, galla-2, Galphaf, Galphai, Galphao,
Galphaq, gammaCOP, gammaTub23C, gammaTub37C, GAPcenA, GAPsec, Gapvd1, Gar1, garz, Gasz, GatB, gb, gbb, Gbeta13F, Gbeta5, Gbeta76C, Gbp1, Gbp2, Gbs-70E, GC1, GCC185, gce, GckIII, gcl, Gclc,
Gcn2, Gcna, GCS1, GCS2alpha, Gdap2, Gdh, Gdi, Ge-1, GEFmeso, geko, Gem2, Gen, Gga, ghi, gig, GIIIspla2, Gip, Girdin, Git, Gk2, gkt, GLaz, GlcAT-I, GlcAT-P, Gld,
glec, Glg1, Gli, GlnRS, Glo1, glob1, Glos, GLS, glu, GluProRS, Glut4EF, Glyp, GlyRS, Glys, GM130, Gmap, Gmd, GNBP3, Gnf1, Gnmt, Gnpat, Gnptab, gny, Golgin104, Golgin245,
Golgin84, Golgin97, Gorab, Gos28, Got2, Gp150, Gp93, Gpdh1, Gpdh3, gpp, Gprk1, Gprk2, Gr63a, Gr97a, Graf, GramD1B, grau, grh, Grip, Grip128, Grip163, Grip75, Grip84, Grip91, grk,
GrlHz, grn, grnd, gro, grp, grsm, Gs2, gsb, Gsc, GstD1, GstD11, GstE1, GstE10, GstE11, GstE3, GstO1, GstO2, GstT2, GstT3, GstT4, GstZ1, GstZ2, Gug, gukh, gus,
gw, gwl, GXIVsPLA2, Gyc76C, Gycbeta100B, Gyf, gzl, H, H15, Hacl, hang, Hat1, HBS1, Hcf, Hcs, hd, HDAC3, HDAC4, HDAC6, hdly, hdm, HEATR2, hebe, heca, Hecw,
heix, Hel89B, Helz, Hem, HemK1, Hen1, hep, heph, her, HERC2, Herp, Hers, Hexim, Hexo1, Hexo2, hfw, Hgsnat, HGTX, Hibch, hid, HINT1, HIP, HIP-R, Hip1, HIPP1,
Hira, His2Av, His3.3A, His3.3B, His4r, HisCl1, HisRS, hiw, Hmgcl, Hmgcr, HmgD, Hmgs, Hml, Hmr, Hmt-1, Hmt4-20, hng1, hng2, HnRNP-K, Ho, hoe1, hog, hop, HP1b, HP1D3csd,
HP4, HP5, Hpf1, Hph, hpo, hppy, Hpr1, hpRNA:CR32207, Hr3, Hr38, Hr39, Hr4, Hr51, Hr78, Hr96, Hrb27C, Hrb87F, Hrb98DE, hrg, hrm, Hrs, hry, Hs6st, Hsc70-3, Hsc70-4,
Hsc70-5, Hsepi, Hsf, Hsl, Hsp110, Hsp22, Hsp26, Hsp60A, HSPBAP1, HSPC300, hth, htk, HtrA2, hts, htt, Hus1-like, HUWE1, Hyccin, hyd, Hydr1, hyx, ICA69, Ice1, Ice2, idc,
Ide, Idgf2, Idgf3, Idgf6, Idh, Idh3b, if, ifc, Ifrd1, IFT52, Ih, ihog, IleRS, IleRS-m, Ilk, Ilp5, Ilp8, IM18, imd, Imp, Impbeta11, ImpL2, inc, Incenp, Indy,
Ing3, Ing5, Ino80, InR, IntS1, IntS3, IntS6, IntS8, IntS9, inv, Invadolysin, Inx2, Inx5, Ip6k, Ipk2, iPLA2-VIA, Ipo9, Ipp, Ir31a, Ir48c, Ir56e, Ir60e, Ir76a, Irbp18, Irc,
Ire1, Irk3, Irp-1B, IRSp53, Isha, Ist1, Iswi, Itgbn, Itpr, jagn, janA, janB, jar, Jarid2, Jasper, jb, jdp, jet, Jheh1, JhI-21, JhI-26, jigr1, JIL-1, jim, jing,
JMJD4, JMJD6, JMJD7, Jon25Bi, Jon65Ai, Josd, jp, JTBR, jub, jumu, Jupiter, jvl, Jwa, Kank, Kap-alpha1, kappaB-Ras, kappaTry, Karybeta3, kat80, kcc, Kcmf1, Kdm3, Kdm4B, Kdm5, kdn,
Kdsr, Keap1, Kebab, kek5, kel, key, Khc, Khc-73, kibra, Kif3C, kin17, kipf, klar, Klc, KLHL18, Klp10A, Klp3A, Klp64D, Klp67A, Klp68D, Klp98A, klu, Kmn1, kmr, kn,
ko, koi, Kots, KP78a, KP78b, Kpc1, Kpc2, kra, kri, Krn, krz, ksr, kto, Ku80, Kua, kug, kuk, kune, kuz, kz, l(1)10Bb, l(1)G0004, l(1)G0196, l(1)G0289, l(1)G0320,
l(1)G0469, l(2)05714, l(2)34Fd, l(2)37Cb, l(2)37Cd, l(2)dtl, l(2)gl, l(2)k05819, l(2)k09022, l(2)k09913, l(2)k10201, l(2)SH0834, l(3)04053, l(3)05822, l(3)07882, l(3)72Dn, l(3)73Ah, l(3)76BDm, l(3)87Df, l(3)L1231, l(3)mbn, l(3)mbt, l(3)psg2, L2HGDH, La,
lab, Lac, lace, lama, Lamp1, Lamtor1, Lamtor2, Lamtor3, Lamtor4, LanB1, LanB2, lap, Lar, lark, Larp4B, Larp7, lbe, lbl, Lcp2, Lcp3, Lcp9, lds, Leash, lectin-24Db, lectin-28C,
lectin-33A, Lectin-galC1, LeuRS-m, lgs, Lhr, lic, lilli, Lim1, LIMK1, lin, lin-52, Lint-O, Liprin-beta, Liprin-gamma, Lipt1, Lipt2, Lis-1, Lkb1, LManI, lmgA, lmgB, Lmpt, lncRNA:CR31840, lncRNA:CR32027, lncRNA:CR32582,
lncRNA:CR32636, lncRNA:CR33942, lncRNA:CR33963, lncRNA:CR41257, lncRNA:CR42549, lncRNA:CR42646, lncRNA:CR42657, lncRNA:CR42794, lncRNA:CR42861, lncRNA:CR43242, lncRNA:CR43256, lncRNA:CR43431, lncRNA:CR43493, lncRNA:CR43498, lncRNA:CR43604, lncRNA:CR43650, lncRNA:CR43651, lncRNA:CR43654, lncRNA:CR43656, lncRNA:CR43686, lncRNA:CR43718, lncRNA:CR43753, lncRNA:CR43765, lncRNA:CR43808, lncRNA:CR43830,
lncRNA:CR43837, lncRNA:CR43857, lncRNA:CR43911, lncRNA:CR43945, lncRNA:CR43958, lncRNA:CR43989, lncRNA:CR44032, lncRNA:CR44056, lncRNA:CR44092, lncRNA:CR44103, lncRNA:CR44127, lncRNA:CR44129, lncRNA:CR44172, lncRNA:CR44209, lncRNA:CR44284, lncRNA:CR44294, lncRNA:CR44299, lncRNA:CR44315, lncRNA:CR44316, lncRNA:CR44392, lncRNA:CR44410, lncRNA:CR44415, lncRNA:CR44440, lncRNA:CR44441, lncRNA:CR44458,
lncRNA:CR44498, lncRNA:CR44503, lncRNA:CR44517, lncRNA:CR44518, lncRNA:CR44524, lncRNA:CR44526, lncRNA:CR44536, lncRNA:CR44539, lncRNA:CR44556, lncRNA:CR44568, lncRNA:CR44620, lncRNA:CR44655, lncRNA:CR44662, lncRNA:CR44679, lncRNA:CR44712, lncRNA:CR44713, lncRNA:CR44728, lncRNA:CR44733, lncRNA:CR44741, lncRNA:CR44743, lncRNA:CR44759, lncRNA:CR44762, lncRNA:CR44763, lncRNA:CR44784, lncRNA:CR44805,
lncRNA:CR44809, lncRNA:CR44825, lncRNA:CR44831, lncRNA:CR44833, lncRNA:CR44868, lncRNA:CR44885, lncRNA:CR44895, lncRNA:CR44904, lncRNA:CR44933, lncRNA:CR44939, lncRNA:CR44966, lncRNA:CR44986, lncRNA:CR44994, lncRNA:CR45082, lncRNA:CR45181, lncRNA:CR45183, lncRNA:CR45187, lncRNA:CR45215, lncRNA:CR45221, lncRNA:CR45267, lncRNA:CR45269, lncRNA:CR45298, lncRNA:CR45363, lncRNA:CR45421, lncRNA:CR45433,
lncRNA:CR45444, lncRNA:CR45461, lncRNA:CR45463, lncRNA:CR45471, lncRNA:CR45472, lncRNA:CR45473, lncRNA:CR45474, lncRNA:CR45517, lncRNA:CR45530, lncRNA:CR45552, lncRNA:CR45582, lncRNA:CR45583, lncRNA:CR45595, lncRNA:CR45609, lncRNA:CR45618, lncRNA:CR45632, lncRNA:CR45659, lncRNA:CR45670, lncRNA:CR45684, lncRNA:CR45820, lncRNA:CR45936, lncRNA:CR45937, lncRNA:CR45973, lncRNA:CR45997, lncRNA:CR46064,
lncRNA:CR46075, lncRNA:CR46085, lncRNA:CR46094, lncRNA:CR46119, lncRNA:CR46204, lncRNA:CR46243, lncRNA:CR46257, lncRNA:CR46258, lncRNA:CR46268, lncRNA:CR46336, lncRNA:Hsromega, lncRNA:mimi, lncRNA:yar, Lnk, Lnpk, loaf, lobo, loh, lok, lolal, Lon, lost, LPCAT, LpR2, Lpt,
lqf, lqfR, Lrch, LRP1, Lrp4, Lrpprc2, Lrr47, Lrrk, LSm-4, Lsm12a, LSm3, LSm7, lsn, Lst8, lt, Ltn1, LTV1, lute, lva, LysB, LysRS, LysS, Lztr1, M1BP, M6,
Mad, Madm, Maf1, MAGE, Magi, mago, MagR, magu, mahe, mahj, Mal-A5, Mal-B2, mam, mamo, MAN1, Map205, Map60, Mapmodulin, Marcal1, Marf, Marf1, mars, mask, Mat1, mats,
Mau2, mbc, MBD-R2, mbl, mbm, mbo, Mbs, mbt, Mccc1, Mccc2, Mcm2, Mcm5, Mcm6, Mcm7, Mco4, MCPH1, Mct1, Mctp, MCTS1, MCU, Mdh1, Mdh2, mdlc, mdu, mdy,
me31B, MED1, MED10, MED11, MED17, MED18, MED20, MED21, MED22, MED24, MED25, MED26, MED27, MED28, MED31, MED4, MED6, MED7, MED8, MED9, Mef2, mEFG1, mEFTs, Megf8, mei-217,
mei-218, mei-41, mei-9, mei-P22, mei-S332, mei-W68, Meics, meigo, melt, Meltrin, Membrin, Men-b, Mesh1, MESK2, MESR3, MetRS-m, Mettl14, mew, Mfap1, Mfe2, mfrn, MFS10, MFS15, MFS16, MFS17,
MFS18, Mgat1, Mgat2, Mgat3, mge, mgl, Mgtor, mh, Mhcl, mi, Mi-2, mia, mib1, mib2, Mic26-27, Mical, MICAL-like, mid, mIF2, mIF3, milt, mim, Mink, mino, mio,
mip120, miple2, mir-1008, mir-11182, mir-14, mir-303, mir-318, mir-34, mir-3641, mir-3643, mir-4910, mir-4912, mir-4918, mir-4949, mir-4955, mir-4957, mir-4962, mir-4974, mir-4981, mir-4985, mir-9380, mir-9381, mir-9384, mir-966, mir-982,
mir-986, mir-994, mir-995, Mitofilin, mkg-p, Mkp, MKP-4, Mks1, mldr, mle, Mlh1, Mlp84B, Mmp1, mms4, mmy, mnb, MnM, Mnn1, Mnr, Mnt, Mob4, Mocs1, Mocs2A, Mocs2B, mod,
modSP, Moe, mof, moi, mol, Mon1, mon2, Mondo, moody, mop, mor, mora, morgue, Mos, Mov10, Mp, MP1, Mpcp2, Mpp6, Mppe, Mps1, MRG15, Mrgn1, Mrm2, mRpL1,
mRpL10, mRpL11, mRpL12, mRpL13, mRpL15, mRpL2, mRpL22, mRpL24, mRpL28, mRpL3, mRpL33, mRpL34, mRpL35, mRpL36, mRpL38, mRpL39, mRpL41, mRpL43, mRpL47, mRpL48, mRpL49, mRpL50, mRpL53, mRpS10, mRpS11,
mRpS14, mRpS16, mRpS17, mRpS18B, mRpS2, mRpS21, mRpS22, mRpS24, mRpS25, mRpS26, mRpS28, mRpS29, mRpS30, mRpS34, mRpS9, mRRF1, Mrtf, mrva, Msh6, msi, msl-2, msl-3, Msp300, msps, mst,
Mst36Fa, Mst85C, MTA1-like, Mtap, Mtch, mtd, MTF-1, mtgo, mthl1, mthl10, mthl14, mthl15, mthl2, mthl3, mthl5, mthl7, mthl9, Mtl, mtm, Mtmr6, MtnA, mTor, Mtp, Mtpalpha, mtsh,
mtSSB, mTTF, mtTFB2, mub, muc, mud, Mul1, Mur11Da, Mur2B, mura, mus101, mus201, mus301, mus304, mus312, Muted, Mvb12, Mvd, Mvk, mwh, mxc, mxt, Mybbp1A, myd, myo,
Myo31DF, Myo95E, mys, Myt1, N, Naa15-16, Naa20A, Naa30A, Naa60, Naa80, Nacalpha, nAChRalpha7, NaCP60E, Nadk1a, Nadk1b, Nadk2, Nadsyn, Nagk, Naglu, nahoda, Nak, nan, nanos, Nap1, NaPi-III,
Nasp, NAT1, Naus, Naxd, Naxe, nbs, Nca, Ncc69, nclb, ncm, Ncoa6, ND-13A, ND-13B, ND-15, ND-18, ND-19, ND-20, ND-24, ND-30, ND-39, ND-49, ND-51, ND-75, ND-AGGG, ND-B14,
ND-B14.5A, ND-B14.5B, ND-B14.7, ND-B16.6, ND-B17, ND-B17.2, ND-B18, ND-B22, ND-B8, ND-MNLL, ND-MWFE, ND-PDSW, ND-SGDH, Ndae1, Ndc1, Ndc80, Ndf, Ndfip, NdufA3, Neb-cGP, Nedd8, nej, Nelf-A, NELF-B, Nelf-E,
Nemp, nemy, Neos, Nep1, Nep7, Nepl19, Nepl20, Nepl3, Nepl4, Nepl8, nero, nesd, net, NetA, NetB, neur, Nf-YA, Nf-YB, Nf-YC, Nf1, NFAT, Nhe2, Nhe3, NHP2, NijB,
NimB1, Nin, ninaB, NiPp1, Nipped-A, Nipped-B, Nipsnap, NK7.1, NKAIN, nkd, NLaz, Nlp, nmd, Nmda1, nmdyn-D6, Nmnat, nmo, Nmt, Nnf1a, Nnf1b, Nnk, NO66, noc, Noc1, Noc3,
nod, noi, nolo, Non1, Non2, nonA, nonA-l, nonC, Nop10, Nop56, Nop60B, nopo, norpA, Nost, Not1, Not11, Not3, Np, NP15.6, Npc2a, Npc2b, Npc2e, Nph, Npl4, Nprl3,
Nrg, Nrt, nrv1, nrv2, Nrx-1, Nrx-IV, Ns1, Ns2, Ns3, Ns4, NSD, Nse1, Nse4, Nsf2, nsl1, Nsun2, Nt5c, Ntf-2, Ntf-2r, Nthl1, NTPase, NtR, Nuak, nub, Nubp2,
Nubpl, NUCB1, nudE, nuf, Nuf2, Nufip, numb, Nup133, Nup153, Nup160, Nup188, Nup205, Nup214, Nup35, Nup43, Nup54, Nup62, Nup75, Nup93-1, Nup93-2, Nup98-96, Nurf-38, nwk, Nxf3, nxf4,
Nxt1, Oat, Oatp30B, Oatp58Dc, obe, Obp47b, Obp93a, oc, ocm, Ocrl, Oda, Oga, Ogdh, Ogg1, ogre, ohgt, okr, olf413, Oli, omd, ome, opa, Opbp, Optix, or,
Or59a, Or63a, Or67b, Or88a, Or9a, Orai, orb, orb2, Orc2, Orc3, Orc4, Orc5, Orcokinin, Orct, orion, ORMDL, Orp8, Osbp, Oseg1, Oseg6, osi, Ost48, OstDelta, Ostgamma, osy,
otp, ovo, ox, OXA1L, oys, p115, p120ctn, p130CAS, p23, p24-1, p38a, p38b, p47, p53, P5CDh1, P5cr-2, pAbp, Paf-AHalpha, Paics, pain, Paip1, Paip2, Pak, Pak3, Pal1,
pall, pan, PAN2, PAN3, papi, PAPLA1, Papss, par-1, par-6, Paris, park, Parp1, pasha, pasi2, Pask, Pat1, path, Patj, Patr-1, Patronin, pav, Pax, Pbp45, Pbp95, Pc,
Pcf11, PCID2, Pcif1, Pcl, pcm, Pcmt, PCNA, pcs, pcx, Pcyt1, PDCD-5, Pdcd4, Pde11, Pde6, Pde8, pdgy, Pdha, pdm3, Pdp, Pdp1, pds5, PDZ-GEF, pea, peb, peng,
Pep, Pepck1, pes, Pex1, Pex10, Pex12, Pex13, Pex14, Pex16, Pex2, Pex3, Pex5, Pex6, Pez, Pfas, Pfdn1, Pfdn2, Pfdn5, Pfdn6, Pfk, Pfrx, Pgant1, Pgant3, Pgant4, Pgant5,
Pgant6, Pgant7, Pgant9, PGAP3, PGAP5, pgc, Pgi, Pgls, PGRP-LA, PGRP-LC, PGRP-LD, PGS1, ph-d, ph-p, Phb1, Phf5a, Phf7, PhKgamma, Phm, pho, phtf, phu, Phyhd1, Pi3K21B, Pi3K68D,
Pi3K92E, Pi4KIIIalpha, pic, pico, Pif1, Pif1A, Pif1B, PIG-B, PIG-F, PIG-H, PIG-L, PIG-O, PIG-T, PIG-U, PIG-Wa, PIG-Wb, PIG-Z, pigeon, pigs, pim, Pink1, Pino, PIP4K, pippin, pira,
pit, pita, Pits, Pitslre, piwi, pix, pk, Pka-C1, Pka-C3, Pka-R1, Pka-R2, pkaap, Pkc98E, Pkn, Plap, Pld3, Pldn, Plekhm1, PlexB, Plod, Plp, plx, PMCA, Pmi, Pmm2,
PMP34, Pms2, png, PNKP, Pnn, PNPase, pnr, Poc1, pod1, Pof, PolA1, PolA2, PolD2, PolD3, POLDIP2, PolE2, PolE4, PolH, PolI, polo, PolQ, Polr1A, Polr1B, Polr1E, Polr1H,
Polr2D, Polr2F, Polr2I, Polr2M, Polr3A, Polr3C, Polr3D, Polr3E, Polr3H, PolrMT, polybromo, PolZ2, Pomp, pon, pont, Pop1, Pop2, Pop4, por, porin, POSH, Poxm, Pp1alpha-96A, Pp2A-29B, Pp2C1,
Pp4-19C, Ppa, ppan, Pph13, ppk12, PPO3, Ppox, PPP4R2r, pps, Ppt1, PpV, prage, PRAS40, prd1, pre-mod(mdg4)-AB, pre-mod(mdg4)-AD, pre-mod(mdg4)-AE, pre-mod(mdg4)-B, pre-mod(mdg4)-C, pre-mod(mdg4)-E, pre-mod(mdg4)-G, pre-mod(mdg4)-H, pre-mod(mdg4)-I, pre-mod(mdg4)-J, pre-mod(mdg4)-K,
pre-mod(mdg4)-L, pre-mod(mdg4)-P, pre-mod(mdg4)-T, pre-mod(mdg4)-U, pre-mod(mdg4)-V, pre-mod(mdg4)-W, pre-mod(mdg4)-X, pre-mod(mdg4)-Y, pre-mod(mdg4)-Z, Prestin, prg, Prim2, primo-1, PRL-1, Proc-R, prod, Prosalpha4, Prosalpha5, Prosalpha7, Prosbeta1, Prosbeta2, Prosbeta2R2, Prosbeta5, Prosbeta7, Prp16,
Prp19, Prp3, Prp31, Prp39, Prp40, Prp4k, Prp5, Prp6, Prp8, Prtl99C, prtp, Prx2, Prx3, Prx6a, Psa, Psc, Psf1, Psf2, Psf3, psidin, PSMG1, pst, Pstk, Pten, pths,
Ptip, PTP-ER, Ptp10D, Ptp52F, Ptp69D, Ptp99A, Ptpa, Ptpmeg, Ptpmeg2, Ptth, Ptx1, Pu, pug, pum, Pur-alpha, Pura, Pus1, Pus7, put, Pvf2, Pvf3, px, pxb, PXo, Pxt,
pyd, pyd3, pygo, Pym, pyr, Pyroxd1, pzg, QIL1, qkr54B, qkr58E-1, qkr58E-2, qkr58E-3, qsm, Qsox1, r, r2d2, Rab10, Rab11, Rab14, Rab19, Rab2, Rab21, Rab23, Rab26, Rab3-GAP,
Rab30, Rab39, Rab3GAP1, Rab4, Rab40, Rab5, Rab8, Rab9, RabGGTa, RabGGTb, RabX1, Rac2, Rack1, Rad1, Rad17, Rad23, rad50, Rad51D, Rad60, Rae1, RAF2, RagA-B, RagC-D, Rai1, Rala,
Ranbp16, Ranbp21, RanBP3, Rap1, RapGAP1, raptor, ras, Ras64B, Ras85D, raskol, Rassf, RASSF8, rau, Ravus, raw, rb, Rbbp5, Rbcn-3A, Rbf, Rbfox1, Rbm13, Rbp1-like, Rbpn-5, Rbsn-5, Rca1,
Rcc1, Rcd-1, Rcd1, Rcd4, Rchy1, rdgA, rdgBbeta, rdx, rec, RecQ4, red, ReepA, Reepl1, ref(2)P, REG, Regnase-1, regucalcin, Rel, Remo, Rep, repo, REPTOR, retm, retn, RfC3,
RfC38, Rfk, Rfx, rg, Rgl, rgn, rgr, Rh3, Rh5, Rhau, rhea, Rheb, rho-6, rho-7, Rho1, RhoBTB, RhoGAP100F, RhoGAP15B, RhoGAP18B, RhoGAP19D, RhoGAP68F, RhoGAP71E, RhoGAP92B, RhoGAPp190, RhoGDI,
RhoGEF3, RhoGEF4, RhoU, Ric, RIC-3, ric8a, Rich, rictor, Rift, Rilpl, Rim2, rin, Rint1, RIOK1, RIOK2, Rip11, Ripalpha, rl, Rlb1, Rlip, RluA-2, Rme-8, RNASEK, RNaseX25, RNaseZ,
Rnf11, Rnf146, RNF220, rngo, Rnp4F, RnpS1, RnrL, RnrS, ro, robo1, robo2, Roc1a, Roc2, rod, Roe1, rogdi, rols, Rop, roq, row, RPA1, rpk, RpL10, RpL10Ab, RpL11,
RpL13, RpL13A, RpL14, RpL15, RpL17, RpL18, RpL19, RpL21, RpL22, RpL23, RpL23A, RpL24, RpL26, RpL27A, RpL3, RpL30, RpL31, RpL32, RpL35A, RpL36, RpL36A, RpL37-1, RpL37A, RpL38, RpL4,
RpL41, RpL7, RpL7-like, RpL7A, RpLP0, RpLP2, Rpn1, Rpn10, Rpn13, Rpn5, Rpn6, Rpn9, Rpp20, Rpp21, RpS10a, RpS10b, RpS11, RpS14a, RpS15, RpS15Aa, RpS16, RpS17, RpS2, RpS21, RpS24,
RpS25, RpS26, RpS28a, RpS28b, RpS29, RpS30, RpS3A, RpS4, RpS5a, RpS6, RpS8, Rpt1, Rpt2, Rpt3R, Rpt4, Rpt5, Rpt6, Rpt6R, Rrp1, Rrp40, Rrp42, Rrp45, Rrp46, Rrp47, Rrp5,
Rrp6, Rs1, Rsbp15, Rsph1, rst, rswl, Rtc1, RtcB, Rtel1, Rtf1, RtGEF, Rtnl1, Rtnl2, rtv, Rubicon, rudhira, rumi, rush, rux, S, S2P, S6k, S6kII, S6KL, Sac1,
Saf-B, Saf6, salm, salr, sals, Sam-S, SamDC, Samtor, Sap-r, Sap130, Sap30, Sar1, Sarm, Sas-6, Sas10, sav, Saysd1, Sbat, sbb, Sbds, Sbf, sbm, sbr, Sc2, SC35,
scaf, SCaMC, SCAP, scaRNA:MeU5-G38, scaRNA:MeU5-U42, scat, SCCRO4, Sce, schlank, Scm, scny, Scr, scramb1, scramb2, scrib, Scsalpha1, Scsalpha2, ScsbetaA, ScsbetaG, scu, scyl, Sdc, Sdhaf3, SdhBL, SdhC,
SdhD, sdk, sds22, sdt, sea, Sec10, Sec20, Sec22, Sec23, Sec24CD, Sec31, Sec6, Sec61alpha, Sec61beta, Sec61gamma, Sec63, Sec71, Sec8, Secp43, SecS, sei, Seipin, SelG, SelR, Sema1a,
Sema1b, Sema5c, senju, sens-2, Septin1, Septin4, SERCA, Serinc, SerRS, SerRS-m, SerT, Set1, Set2, Set8, Setd3, Setx, SF1, Sf3a1, Sf3a2, Sf3b2, Sf3b6, Sfmbt, Sfp24F, Sfp26Ad, Sfxn1-3,
Sfxn2, sgg, sgll, Sgs3, Sgt, Sgt1, SH3PX1, Shab, shams, Shawn, Shc, shd, shep, shf, shg, shi, Shmt, shn, shot, Shrm, shtd, sicily, sick, side-II, side-IV,
side-V, side-VII, SIDL, sif, sigmar, Sik3, Sil1, sima, simj, Sin1, Sin3A, sina, sip1, sip3, Sirt1, Sirt2, Sirt4, Sirt6, Sirt7, Sirup, siz, Sk2, skd, SKIP, Skp2,
SkpA, SkpB, sktl, sky, Slc25A46a, Slc45-1, SLC5A11, slgA, slim, Slimp, Slip1, sll, Slmap, slmb, slo, SLO2, sloth1, sloth2, slp1, slp2, slpr, Slu7, slx1, smash, SMC2,
SMC3, SMC5, SmD1, SmD2, SmD3, SmE, SmF, smg, Smg6, smid, SMSr, Smu1, Smyd3, Smyd4-3, Smyd4-4, Smyd5, sn, snama, Snap24, Snap29, sncRNA:128, sncRNA:157, sncRNA:204, sncRNA:641, sncRNA:649,
snf, SNF4Agamma, Snm1, sno, Snoo, snoRNA:185, snoRNA:291, snoRNA:2R:9445205, snoRNA:2R:9445410, snoRNA:gcl-a, snoRNA:M, snoRNA:Me18S-A469, snoRNA:Me18S-C1096, snoRNA:Me18S-C1366, snoRNA:Me18S-C1831, snoRNA:Me18S-C1968, snoRNA:Me18S-C419, snoRNA:Me28S-A2113, snoRNA:Me28S-A774a, snoRNA:Me28S-A774b, snoRNA:Me28S-C3227a, snoRNA:Me28S-C3227b, snoRNA:Me28S-G2173, snoRNA:Me28S-G3081a, snoRNA:Me28S-G3255a,
snoRNA:Me28S-G980, snoRNA:Me28S-U2134a, snoRNA:Me28S-U2134b, snoRNA:Me28S-U3344a, snoRNA:Or-aca2, snoRNA:Or-aca4, snoRNA:Or-aca5, snoRNA:Psi18S-1275, snoRNA:Psi18S-176, snoRNA:Psi18S-920, snoRNA:Psi28S-1153, snoRNA:Psi28S-1175a, snoRNA:Psi28S-1232, snoRNA:Psi28S-2444, snoRNA:Psi28S-2949, snoRNA:Psi28S-3342, snoRNA:SC35-b, snoRNA:U3:54Aa, snoRNA:U3:54Ab, snoRNA:U49:66Da, snoRNA:U49:66Db, Snp, sNPF, snRNA:U11, snRNA:U6:96Ac,
snRNA:U7, snRNP-U1-70K, snRNP-U1-C, SNRPG, Snx1, Snx16, Snx21, Snx27, Snx3, snz, so, Socs16D, Socs36E, Sod1, Sodh2, sofe, sog, sol, solo, sordd1, Sos, soti, Sou, sowah, Sox102F,
Sox14, Sox21b, Sp1, SP1173, sp3, Sp7, spag, Spag1, Spase22-23, Spase25, Spc105R, Spc25, spdi, Spec2, spel1, spen, Spf30, Spf45, spg, Spg7, spir, spirit, Sply, Spn, spn-B,
spn-F, Spn27A, Spn28Db, Spn55B, Spn77Ba, Spn77Bb, Spn88Ea, Spn88Eb, SPoCk, spoon, SppL, Spps, Spred, spri, sprt, Sps1, Sps2, Spt-I, Spt20, Spt3, Spt5, Spt6, Spt7, Sptr, Spx,
spz, spz6, sqh, Sqor, squ, sr, sra, Sras, Src64B, SREBP, Srg3, srl, Srp54k, Srp68, Srp9, SrpRalpha, Srrm1, Srx, Sry-alpha, Sry-beta, Sry-delta, ss, Ssadh, Sse, ssh,
ssp2, ssp3, SsRbeta, Ssrp, sstn, Ssu72, sta, Stam, Start1, stas, Stat92E, stau, stc, ste24a, step, stil, Stim, Sting, stj, stl, Stlk, stmA, Stoml2, strat, Strump,
Stt3B, STUB1, stx, sty, su(f), Su(fu), Su(H), Su(P), su(sable), Su(Tpl), Su(var)2-HP2, Su(var)3-7, su(w[a]), Su(z)12, sub, subdued, sug, Sugb, Sulf1, Sumo, sun, Sur-8, Surf6, SuUR, sv,
Svil, Svip, svp, svr, sw, swa, swi2, SWIP, swm, sws, Sws1, Swt1, sxc, Sxl, Syb, syd, Sym, Syn1, Syn2, Syngr, Syt14, Syt4, Syx16, Syx17, Syx18,
Syx1A, Syx6, Syx7, T3dh, T48, tacc, Taf1, Taf10, Taf10b, Taf11, Taf12, Taf13, TAF1B, TAF1C-like, Taf3, Taf4, Taf5, Taf6, Taf7, Taf8, tai, Tailor, Tak1, tamo, Tango4,
Tango6, Tango9, tank, tant, Tao, tapas, Tapdelta, tara, Targ3, Task6, Task7, Tasp1, tau, tay, Tb, Tbc1d15-17, TBC1D5, TBC1d7, Tbc1d8-9, Tbcb, Tbcc, Tbcd, Tbce, Tbp, TBPH,
Tcs3, Tcs4, Tcs5, Tctp, Tdg, Tdrd3, tef, tefu, Teh1, Tehao, tej, Tektin-C, temp, Ten-a, Tep3, Tep4, Tes, tex, tey, TFAM, Tfb1, TfIIA-S, TfIIB, TfIIEalpha, TfIIFalpha,
TfIIFbeta, TfIIS, Tgi, tgo, Tgs1, Tgt, TH1, THADA, THG, tHMG2, thoc5, thr, ths, Tim17b, Tim17b1, Tim23, Tim8, Tim9a, Tim9b, timeout, Timp, tinc, Tip60, Tis11, tko,
Tl, Tlk, Tm1, TM9SF3, TM9SF4, Tmem131, Tmep, Tmf, Tmhs, tmod, Tmtc3, Tmtc4, Tmx3, Tnks, Tnpo, Tob, toc, tok, Tollo, Tom20, Tom40, Tomosyn, Top1, Top2, Top3alpha,
Top3beta, tor, TORIP, tos, tow, toy, TP53INP, Tpc1, Tpi, TppII, Tpr2, Tpst, Tpt, tra2, Traf4, Traf6, TRAM, Trax, trbd, trbl, Trc8, trem, Trf, Trf2, Trf4-1,
Trf4-2, trh, Trissin, trk, Trm7-34, Trmt112, Trmt6, tRNA:Ala-AGC-2-1, tRNA:Ala-AGC-2-11, tRNA:Ala-AGC-2-3, tRNA:Ala-AGC-2-8, tRNA:Ala-CGC-1-2, tRNA:Ala-CGC-1-3, tRNA:Ala-TGC-1-1, tRNA:Arg-ACG-1-1, tRNA:Arg-ACG-1-4, tRNA:Arg-CCT-1-2, tRNA:Arg-CCT-1-3, tRNA:Arg-TCG-2-1, tRNA:Arg-TCG-2-2, tRNA:Asn-GTT-1-4, tRNA:Asn-GTT-1-5, tRNA:Asn-GTT-1-6, tRNA:Asn-GTT-1-9, tRNA:Asp-GTC-1-3,
tRNA:Asp-GTC-1-6, tRNA:Asp-GTC-2-1, tRNA:Cys-GCA-1-3, tRNA:Cys-GCA-3-1, tRNA:Gln-TTG-1-2, tRNA:Gln-TTG-1-3, tRNA:Gln-TTG-2-1, tRNA:Glu-CTC-2-3, tRNA:Glu-CTC-3-4, tRNA:Glu-CTC-3-5, tRNA:Glu-CTC-3-6, tRNA:Glu-CTC-3-7, tRNA:Glu-TTC-1-4, tRNA:Gly-GCC-1-1, tRNA:Gly-TCC-1-2, tRNA:Gly-TCC-2-2, tRNA:His-GTG-1-2, tRNA:His-GTG-1-3, tRNA:Ile-AAT-1-3, tRNA:Ile-AAT-1-4, tRNA:Ile-AAT-1-5, tRNA:Ile-AAT-1-6, tRNA:Ile-AAT-1-9, tRNA:Ile-AAT-2-1Psi, tRNA:Leu-AAG-1-2,
tRNA:Leu-AAG-1-3, tRNA:Leu-CAA-2-1, tRNA:Leu-CAG-1-8, tRNA:Leu-TAA-4-1, tRNA:Leu-TAG-1-1, tRNA:Leu-TAG-1-2, tRNA:Lys-CTT-1-10, tRNA:Lys-CTT-1-11, tRNA:Lys-CTT-1-12, tRNA:Lys-CTT-1-5, tRNA:Lys-CTT-2-1Psi, tRNA:Lys-TTT-1-1, tRNA:Lys-TTT-2-1, tRNA:Met-CAT-1-1, tRNA:Phe-GAA-1-4, tRNA:Phe-GAA-1-5, tRNA:Phe-GAA-1-7, tRNA:Pro-AGG-1-3, tRNA:Pro-AGG-1-4, tRNA:Pro-CGG-1-1, tRNA:Pro-CGG-2-3, tRNA:Pro-TGG-1-5, tRNA:Ser-AGA-2-3, tRNA:Ser-AGA-2-4, tRNA:Ser-CGA-1-1,
tRNA:Ser-CGA-1-2, tRNA:Ser-TGA-1-1, tRNA:Ser-TGA-2-1, tRNA:Thr-AGT-1-2, tRNA:Thr-AGT-1-4, tRNA:Thr-AGT-2-1, tRNA:Thr-CGT-1-3, tRNA:Thr-TGT-2-1, tRNA:Thr-TGT-2-3, tRNA:Trp-CCA-2-2, tRNA:Trp-CCA-2-4, tRNA:Trp-CCA-2-5, tRNA:Tyr-GTA-1-4, tRNA:Tyr-GTA-1-5, tRNA:Tyr-GTA-1-7, tRNA:Tyr-GTA-1-8, tRNA:Val-AAC-2-4, tRNA:Val-CAC-1-1, tRNA:Val-CAC-2-3, trol, Trpgamma, Trpm, TrpRS, TrpRS-m, Trs31,
Trs33, trus, trx, Trx2, Trxr1, TrxT, Try29F, Ts, Tsc1, Tsen2, Tsen54, Tsf2, Tsp, Tsp26A, Tsp39D, Tsp3A, Tsp42Ed, Tsp42Ee, Tsp42Ef, Tsp86D, Tsp96F, Tsp97E, tsr, Tsr1, tst,
Ttc19, Ttc7, Ttd14, Tti1, ttk, TTLL4A, TTLL5, ttm50, tty, tub, tum, tun, tup, Tusp, tut, tutl, tw, TwdlG, tweek, twf, twi, twin, twit, twr, tws,
twy, twz, tyf, tyn, TyrRS-m, tzn, U3-55K, U4-U6-60K, Uba3, Uba5, Ubc10, Ubc2, Ubc4, Ubc6, Ubc7, UbcE2H, UbcE2M, Ube4A, Ube4B, Ubi-p5E, Ubi-p63E, ubl, UBL3, Ublcp1, Ubqn,
Ubr1, Uch-L5, Uck, Uev1A, Ufc1, Ufd1, Ufd4, Ufl1, Ufsp2, Ugalt, UGP, Ugt303B2, Ugt316A1, Ugt35A1, Ugt35D1, Ugt36A1, Ugt36F1, Uhg1, Uhg4, Uhg5, Uhg8, UK114, Ulp1, unc, unc-104,
Unc-115a, unc-119, unc-13, unc-4, unc-5, Unc-76, uncNacbeta, und, unpg, Unr, upd2, Upf1, Upf2, Upf3, upSET, UQCR-11, UQCR-14, UQCR-6.4, UQCR-C1, UQCR-Q, uri, Uros1, Use1, Usf, ush,
usp, Usp12-46, Usp15-31, Usp16-45, Usp2, Usp30, Usp32, Usp39, Usp7, Usp8, Utx, Uvrag, Uxs, Uxt, uzip, ValRS, ValRS-m, Vamp7, vap, vari, vas, Vav, velo, Veneno, vers,
vg, Vha100-2, Vha100-4, Vha14-1, Vha16-1, Vha16-5, Vha36-1, Vha55, Vha68-1, Vha68-2, VhaAC39-1, VhaAC45, VhaM9.7-b, VhaM9.7-c, VhaPPA1-1, VhaSFD, Vhl, viaf, vib, vig, vig2, vih, vimar, vir, vir-1,
vis, Vlet, vls, Vm32E, Vmat, vnc, Vps11, Vps13, Vps13B, Vps13D, Vps16A, Vps25, Vps33B, Vps35, Vps36, Vps37B, Vps39, Vps4, Vps51, Vps52, Vps60, vri, Vrp1, vsg, Vsx1,
Vsx2, Vta1, vtd, vvl, wac, wal, wap, WASp, waw, wb, Wbp2, wcd, wcy, wdb, wdn, wdp, Wdr33, Wdr37, Wdr59, Wdr62, WDR79, Wdr82, Wdr92, wds, wech,
Wee1, wek, wfs1, wg, wge, wgn, whd, wit, wkd, wls, Wnk, Wnt5, woc, wrm1, wrm2, WRNexo, wuho, wun, wun2, wus, X11L, x16, xit, XNP, Xpac,
Xpc, Xport-A, Xport-B, XRCC1, Xrcc2, yellow-c, yellow-f, yellow-g, yellow-h, Yeti, Yip1d1, yip2, Ykt6, YME1L, Ype, yps, yrt, Ythdf, ytr, yuri, ZAP3, Zasp66, ZC3H3, Zdhhc8, zetaCOP,
zf30C, zfh2, Zfrp8, Zif, Zip102B, Zip48C, Zip71B, Zip88E, Zip89B, Zip99C, ZIPIC, Zir, Ziz, Zmynd8, ZnT35C, ZnT41F, ZnT49B, ZnT77C, zormin, zpg, Zw10, Zwilch, Zyx
